Transcription factor: ND-B17.2 (NADH dehydrogenase (ubiquinone) B17.2 subunit)
Species: Drosophila melanogaster
Database: TFLink, small-scale evidence

Targets (1):
- Dtg (Dpp target gene): electrophoretic mobility shift assay [REDfly]; PMID 20965965, 24321690; electrophoretic mobility shift assay [REDfly]; PMID 20965965, 24321690
